GO term: fucosyltransferase activity
Species: Sus scrofa
Database: Gene Ontology annotations
Description: Catalysis of the transfer of a fucosyl group to an acceptor molecule, typically another carbohydrate or a lipid.
Identifier: GO:0008417
Parent terms: is a hexosyltransferase activity
Child terms with annotated genes: 3-galactosyl-N-acetylglucosaminide 4-alpha-L-fucosyltransferase activity (1); alpha-(1,2)-fucosyltransferase activity (3); alpha-(1->3)-fucosyltransferase activity (6); alpha-(1->6)-fucosyltransferase activity (1); peptide-O-fucosyltransferase activity (4)
Aspect: molecular function
Evidence codes: IEA electronic annotation

Genes annotated directly: enables, IEA (9):
- FUT1 (fucosyltransferase 1 (H blood group))
- FUT2 (fucosyltransferase 2)
- FUT2B (fucosyltransferase 2B)
- FUT4 (fucosyltransferase 4)
- FUT7 (fucosyltransferase 7)
- FUT9 (fucosyltransferase 9)
- LOC100513844 (3-galactosyl-N-acetylglucosaminide 4-alpha-L-fucosyltransferase FUT3)
- POFUT3 (protein O-fucosyltransferase 3)
- POFUT4 (protein O-fucosyltransferase 4)

Further genes annotated to more specific terms (3):
- FUT8 (fucosyltransferase 8)
- POFUT1 (protein O-fucosyltransferase 1)
- POFUT2 (protein O-fucosyltransferase 2)
